diacylglycerol binding
Xenopus tropicalis, Gene Ontology annotations

Binding to a diacylglycerol, a diester of glycerol and two fatty acids.

Identifier: GO:0019992
Parent terms: is a lipid binding
Aspect: molecular function
Evidence codes: IEA electronic annotation; ISS sequence or structural similarity

Genes annotated directly (1):
- fitm2 (fat storage-inducing transmembrane protein 2): enables, ISS

Genes annotated directly: enables, IEA (4):
- LOC116409541 (protein unc-13 homolog B-like)
- LOC116412604 (protein unc-13 homolog B-like)
- unc13a (unc-13 homolog A)
- unc13c (unc-13 homolog C)
